PD119293
Homo sapiens, Probes & Drugs

Targets (4):
- PIK3CA (phosphatidylinositol-4,5-bisphosphate 3-kinase catalytic subunit alpha): biochemical pActivity 4.64
- PIK3CB (phosphatidylinositol-4,5-bisphosphate 3-kinase catalytic subunit beta): biochemical pActivity 6.8; cellular pActivity 7.32
- PIK3CD (phosphatidylinositol-4,5-bisphosphate 3-kinase catalytic subunit delta): cellular pActivity 6.78
- PIK3CG (phosphatidylinositol-4,5-bisphosphate 3-kinase catalytic subunit gamma): biochemical pActivity 4.74
